MP_ABNORMAL_IGM_LEVEL
Mus musculus, MSigDB 2026.2.Mm, Mammalian Phenotype Ontology

deviation from the normal levels of immunoglobulin class M level

Exact source: MP:0020180

Members (220):
Abcb1a, Adgrg3, Aicda, Apoe, Arhgef1, Arid3a, Ash1l, Atm, Atp11c, B2m, B4galt1, Bach2, Bank1, Batf, Bcl10, Bcl2l11, Bcl3, Bcl6, Birc3, Blm, Blnk, Bmi1, Btk, C9orf72, Card11,
Ccdc171, Ccr6, Cd19, Cd207, Cd209b, Cd22, Cd28, Cd36, Cd4, Cd40, Cd6, Cd69, Cd72, Cd74, Cd79a, Cd79b, Cd81, Cd83, Ciita, Cr2, Ctss, Cxcr4, Cyld, Dapp1, Dbnl,
Dclre1c, Dkk3, Dlk1, Dock8, Dok1, Dok3, Dusp22, Ebf1, Efhd2, Elmo1, Fas, Fasl, Fcer2a, Fcgr2b, Fcmr, Fgl2, Flt3l, Fnip1, Foxp3, Ftx, Fyn, Gabpb2, Gadd45a, Gapt, Ggta1,
Gimap1, Gimap5, Gmfg, Gnai2, H2-Ab1, Hdac6, Hoxc4, Hr, Hrh1, Icosl, Ifih1, Ifit2, Ifng, Igha, Ighm, Ikzf3, Il13, Il15, Il17a, Il2rb, Il2rg, Il4, Il5ra, Il6st, Inpp5d,
Irf4, Itgb2, Jak1, Jak3, Jchain, Klra8, Lama2, Lat, Lck, Lig4, Lmbr1l, Lpxn, Lta, Ltb, Ly86, Lyn, Malt1, Man2a1, Map3k14, Map4k3, Mark2, Mavs, Mbl1, Metrnl, Mir150,
Mir155, Mlh1, Mtor, Nedd4, Nfatc1, Nfe2l2, Nfkb1, Nfkb2, Nfkbid, Nfkbie, Nhej1, Niban3, Nipal3, Npy1r, Nudcd3, Pax5, Pdcd1, Pdcd1lg2, Pik3ap1, Pik3c2a, Pik3cd, Pitx3, Pkn1, Plcg2, Plcl2,
Pld4, Pnp, Polq, Pou2af1, Pou2f2, Pparg, Prkcb, Prkcd, Prkd2, Prkdc, Ptgs2, Ptpn22, Ptpn6, Pttg1, Rac2, Rag1, Rag2, Rasgrp1, Rel, Relb, Rfx5, Rgs13, Rnf128, Ro60, Rorc,
Rragc, Ruvbl2, Samsn1, Sash3, Sfn, Sh2d1a, Sh2d3c, Sh3bp2, Sharpin, Siglec1, Siglecg, Skap2, Son, Spi1, Spib, Sppl2a, Stat6, Sting1, Stk4, Syk, Tank, Tbx21, Tcirg1, Tlr7, Tlr8,
Tnf, Tnfrsf13b, Tnfrsf13c, Tnfrsf21, Tnfsf13, Tnfsf13b, Tnip1, Traf5, Ung, Vav1, Vav2, Vsir, Was, Wipf1, Xrcc6, Zc3h12a, Zc3h12c, Zeb1, Zfp318, Zfp574
